# miconazole

Organism: Homo sapiens
Source: DrugCentral

Targets (54):
- ORAI1 (ORAI calcium release-activated calcium modulator 1): pIC50 4.57; ion channel
- CYP51A1 (cytochrome P450 family 51 subfamily A member 1): pIC50 6.7; enzyme
- MC4R (melanocortin 4 receptor): pKi 4.922; gpcr
- CYP19A1 (cytochrome P450 family 19 subfamily A member 1): pIC50 6.22; enzyme
- HTR2A (5-hydroxytryptamine receptor 2A): pKi 5.952; gpcr
- CNR1 (cannabinoid receptor 1): pKi 4.78; gpcr
- CYP2C19 (cytochrome P450 family 2 subfamily C member 19): pIC50 7.796; enzyme
- ADORA2A (adenosine A2a receptor): pKi 5.097; gpcr
- TACR2 (tachykinin receptor 2): pKi 5.792; gpcr
- ERBB2 (erb-b2 receptor tyrosine kinase 2): pIC50 4.562; kinase
- DRD1 (dopamine receptor D1): pKi 5.505; gpcr
- CHRM3 (cholinergic receptor muscarinic 3): pKi 6.175; gpcr
- DRD2 (dopamine receptor D2): pKi 5.38; gpcr
- FYN (FYN proto-oncogene, Src family tyrosine kinase): pIC50 5.381; kinase
- HTR2C (5-hydroxytryptamine receptor 2C): pKi 5.555; gpcr
- CYP2D6 (cytochrome P450 family 2 subfamily D member 6 (gene/pseudogene)): pIC50 6; enzyme
- KCNH2 (potassium voltage-gated channel subfamily H member 2): ion channel
- EGFR (epidermal growth factor receptor): pIC50 4.534; kinase
- HTR1A (5-hydroxytryptamine receptor 1A): pKi 5.183; gpcr
- MC3R (melanocortin 3 receptor): pKi 4.792; gpcr
- SLC6A4 (solute carrier family 6 member 4): pKi 6.383; transporter
- TBXAS1 (thromboxane A synthase 1): pIC50 6.58; enzyme
- ADRB3 (adrenoceptor beta 3): pKi 5.386; gpcr
- DRD3 (dopamine receptor D3): pKi 5.964; gpcr
- AGTR2 (angiotensin II receptor type 2): pKi 5.109; gpcr
- HTR6 (5-hydroxytryptamine receptor 6): pKi 5.296; gpcr
- CHRM1 (cholinergic receptor muscarinic 1): pKi 6.02; gpcr
- SLC6A3 (solute carrier family 6 member 3): pKi 5.869; transporter
- CYP8B1 (cytochrome P450 family 8 subfamily B member 1): pIC50 5.82; enzyme
- DRD4 (dopamine receptor D4): pKi 5.271; gpcr
- MDH1 (malate dehydrogenase 1): pIC50 4.6; enzyme
- TACR1 (tachykinin receptor 1): pKi 5.43; gpcr
- CHRM2 (cholinergic receptor muscarinic 2): pKi 5.812; gpcr
- HRH2 (histamine receptor H2): pKi 5.178; gpcr
- OPRD1 (opioid receptor delta 1): pKi 5.923; gpcr
- CYP2C9 (cytochrome P450 family 2 subfamily C member 9): pIC50 6.699; enzyme
- OPRK1 (opioid receptor kappa 1): pKi 5.579; gpcr
- ADORA3 (adenosine A3 receptor): pKi 5.799; gpcr
- ACHE (acetylcholinesterase (Yt blood group)): pIC50 4.729; enzyme
- ADRB1 (adrenoceptor beta 1): pKi 5.137; gpcr
- ADRA2B (adrenoceptor alpha 2B): pKi 5.785; gpcr
- CYP17A1 (cytochrome P450 family 17 subfamily A member 1): pKi 6.61; enzyme
- HTR2B (5-hydroxytryptamine receptor 2B): pKi 5.452; gpcr
- CHRM4 (cholinergic receptor muscarinic 4): pKi 6.351; gpcr
- ADRA2A (adrenoceptor alpha 2A): pKi 5.828; gpcr
- SLC6A2 (solute carrier family 6 member 2): pKi 5.535; transporter
- CYP3A4 (cytochrome P450 family 3 subfamily A member 4): pIC50 7; enzyme
- IDO1 (indoleamine 2,3-dioxygenase 1): pIC50 5.42; enzyme
- OPRM1 (opioid receptor mu 1): pKi 5.609; gpcr
- ADRA1D (adrenoceptor alpha 1D): pKi 5.825; gpcr
- ADORA1 (adenosine A1 receptor): pKi 5.136; gpcr
- MC5R (melanocortin 5 receptor): pKi 4.674; gpcr
- PTGS2 (prostaglandin-endoperoxide synthase 2): pIC50 4.588; enzyme
- ALPL (alkaline phosphatase, biomineralization associated): pEC50 4.15; enzyme
